5-diphosphoinositol pentakisphosphate 1-kinase activity
Caenorhabditis elegans, Gene Ontology annotations

Catalysis of the reaction: ATP + 1D-myo-inositol 5-diphosphate pentakisphosphate = ADP + 1D-myo-inositol bisdiphosphate tetrakisphosphate.

Identifier: GO:0033857
Parent terms: is a diphosphoinositol pentakisphosphate kinase activity
Aspect: molecular function
Evidence codes: IBA biological aspect of ancestor; IEA electronic annotation; ISS sequence or structural similarity

Genes annotated directly (1):
- F46F11.1 (Inositol hexakisphosphate and diphosphoinositol-pentakisphosphate kinase): enables, ISS; IBA; IEA
